Gene list: NCIH1618
Species: Homo sapiens
Database: Harmonizome dataset CCLE Cell Line Gene CNV Profiles
Description: disease: carcinoma; small cell lung cancer (lung primary) (Cell Line Ontology, CLO_0008004)
Set type: cell line
Association: gene-cell line associations by copy number variation of gene across cell lines
Measurement: copy number variation by microarray

High copy number (91):
SLC38A11 C20orf96 APBA2 DOCK10 LOC100288814 MAGEB16 TMEM47 FAM47A HCCS FAM9A SHROOM2 FAM47B CFAP47 FAM9B AMELX CLCN4 GPR143 ANOS1 VCX3B ARSL MIR651 VCX2 LINC01203 TLR7 MSL3
WWC3 PRKX MXRA5 LINC01546 TBL1X ARSH ARSD MIR4767 FAM9C ATXN3L TLR8-AS1 TLR8 PRPS2 LINC00965 ARSF TMSB4X GS1-600G8.3 NR0B1 ACOT1 GYG2 PPP4R3C MAGEB4 MAGEB3 MAGEB1 MAGEB2
VENTXP1 MIR548F5 PUDP VCX MID1 GK TASL MAGEB10 DCAF8L2 FGGY ZNF287 PNPLA4 TAB3 MAGEB18 MAGEB6 ARHGAP6 DCAF8L1 SNHG29 LRRC75A STS EGFL6 GEMIN8 FTHL17 FRMPD4 NLGN4X
MIR4770 TCEANC GLRA2 ZNF624 PLD6 FAM66B COPS3 SCARNA23 RAB9A TRAPPC2 OFD1 MOSPD2 FANCB VCX3A EYA1 FLCN

Low copy number (351):
MICAL2 BMAL1 EEA1 RASSF10 MIR4299 TEAD1 CSNK2A3 LINC00958 PARVA DKK3 LINC01347 TEKT5 SCN3B GALNT18 NUP88 USP47 LOC151484 GPR55 B3GNT7 HTR2B PSMD1 LOC151475 SNORD82 SNORA75 SNORD20
C2orf72 CAB39 SPATA3-AS1 ARMC9 MIR4777 LINC00471 MIR5702 AADACL3 SLC19A3 CCL20 MIR5703 TM4SF20 CNOT4 GUSBP4 TEX44 ALPG FRMD4B COPS7B NPPC MIR1471 PDE6D PTMA SLC16A14 NUCLEOLIN SPATA3
NEU2 ARL4C HJURP MSL3B SPP2 LOC100286922 MFF IRS1 COL4A3 SLC19A4P ALPP EMB FBXO36 ITM2C SP140 ECEL1 ALPI EIF4E2 SNORC MIR5001 TIGD1 CHRNG CHRND SCARNA5 SCARNA6
SAG UGT1A1 DNAJB3P USP40 RHBDD1 AGFG1 DAW1 KCNJ13 GIGYF2 ATG16L1 ECEL1P2 NMUR1 EFHD1 DGKD UGT1A8 UGT1A7 UGT1A5 UGT1A10 UGT1A3 UGT1A9 UGT1A4 UGT1A6 TRIM49 TRIP12 SP100
SPHKAP SP110 NGEF COPS8 ACKR3 RABGAP1L GBX2 ASB18 LOC283070 MIR4480 COL4A4 DRC11 NUDT5 SEC61A2 DHTKD1 UPF2 INPP5D LINC01107 PRLH RAB17 ASB1 OPTN PRPF18 SUV39H2 RPP38-DT
RPP38 OLAH ACBD7 PPIAP30 DCLRE1C COMMD3 SPAG6 LOC100499489 EBLN1 LOC100130992 COMMD3-BMI1 BMI1 MEIG1 C10orf67 PTF1A OTUD1 CALML5 UCN3 TUBAL3 CALML3 NET1 CDNF COL6A3 GPR158-AS1 LINC00710
SFTA1P CELF2-AS2 PRSS56 MCM10 ARL5B NEBL-AS1 MIR1915 MIR1915HG NEBL ANKRD16 IL15RA SKIDA1 RBM44 IFT54 HES6 LOC643387 PER2 ESPNL LOC151174 SCLY FLJ43879 CDC123 THNSL1 MIR1265 MINDY3
DNER PHYH UCMA BEND7 SEPHS1 NMT2 DNAJC1 TRPM8 MIR4675 DIS3L2 PROSER2-AS1 PRKCQ-AS1 PRKCQ MIR4441 HSPA14 AKR1C8 ECHDC3 HACD1 ST8SIA6-AS1 C1QL3 LOC150935 MIR603 FBH1 ILKAP MIR2467
KLHL30 TWIST2 MIR4269 ENKUR MIR3155B MIR3155A GDI2 TASOR2 FAM171A1 ST8SIA6 XKR6 MSRB2 ITIH2 KIN ATP5F1C AKR1C1 PROSER2 USP6NL TRDMT1 SLC39A12-AS1 RBM17 NSUN6 MLLT10 MGC16025 AKR1C2
PRTFDC1 LOC399715 SP140L LINC00705 MANCR ITIH5 TAF3 GATA3-AS1 PITRM1-AS1 LINC01088 VIM PRR21 OR6B2 OR6B3 UBE2F SMCO2 SFMBT2 MIR4440 AKR1E2 GATA3 COPS9 ARHGAP21 MIR4786 PID1 NDUFA10
AKR1C4 RAMP1 UBE2F-SCLY SH3BP4 CCDC3 PITRM1 IL2RA MLPH RNPEPL1 MIR149 PP14571 LINC00700 OTOS KLF6 DDX3Y PFKP ITGA8 MAB21L4 AGXT LOC200772 CAPN10 DUSP28 ADARB2-AS1 LINC00200 IDI1
IDI2-AS1 GTPBP4 IDI2 LARP4B LINC00707 AKR1C6P DIP2C-AS1 MIR5699 STK25 BOK GPR35 GPC1 AKR1C3 RTP5 PDCD1 ARMC3 SEPTIN2 NEU4 ATG4B THAP4 ANO7 HDLBP MTERF4 SLC39A12 LRRFIP1
GAL3ST2 D2HGDH PPP1R7 ZMYND11 ING5 DTYMK AQP12B AQP12A WDR37 PTER STAM FAM107B ANKMY1 FARP2 PIP4K2A KIF1A CELF2 OR4A47 GPR158 PASK NBDY LOC728323 ASB13 ALLC CACNB2
OR4C3 OR4C46 SNX29P1 LINC00701 OR4A5 OR4X2 OR4S1 OR4X1 OR4B1 TRIM49B TRIM51G AGBL2 FNBP4 KIF26B FOLH1 CUBN OR4C45 OR4A15 TRIM51HP OR4A16 PTPMT1 NDUFS3 C1QTNF4 FAM180B KBTBD4
MTCH2
